# chromosome, centromeric region (GO:0000775)

Organism: Mus musculus
Source: miEAA, GO Annotations indirect mature

microRNAs (84):
mmu-miR-1192, mmu-miR-1195, mmu-miR-1199-5p, mmu-miR-122-5p, mmu-miR-124-3p, mmu-miR-125a-3p, mmu-miR-125a-5p, mmu-miR-129-5p, mmu-miR-136-5p, mmu-miR-138-5p, mmu-miR-139-5p, mmu-miR-143-3p, mmu-miR-143-5p, mmu-miR-149-5p, mmu-miR-17-5p, mmu-miR-181a-5p, mmu-miR-1896, mmu-miR-1b-5p, mmu-miR-204-5p, mmu-miR-24-3p, mmu-miR-290a-5p, mmu-miR-292a-5p, mmu-miR-297a-5p, mmu-miR-297b-3p, mmu-miR-298-5p,
mmu-miR-29a-3p, mmu-miR-29b-3p, mmu-miR-301b-3p, mmu-miR-3066-5p, mmu-miR-3074-1-3p, mmu-miR-3078-5p, mmu-miR-3082-5p, mmu-miR-3089-5p, mmu-miR-30e-5p, mmu-miR-3106-5p, mmu-miR-329-3p, mmu-miR-340-5p, mmu-miR-344d-3p, mmu-miR-344e-3p, mmu-miR-3473d, mmu-miR-3475-3p, mmu-miR-3572-3p, mmu-miR-361-5p, mmu-miR-362-3p, mmu-miR-362-5p, mmu-miR-363-5p, mmu-miR-370-3p, mmu-miR-3961, mmu-miR-410-3p, mmu-miR-450b-5p,
mmu-miR-453, mmu-miR-466a-3p, mmu-miR-466b-3p, mmu-miR-466c-3p, mmu-miR-466d-3p, mmu-miR-466e-3p, mmu-miR-466f-3p, mmu-miR-466i-3p, mmu-miR-466l-3p, mmu-miR-466m-3p, mmu-miR-466o-3p, mmu-miR-466p-3p, mmu-miR-467g, mmu-miR-468-3p, mmu-miR-495-3p, mmu-miR-5101, mmu-miR-511-5p, mmu-miR-5114, mmu-miR-5119, mmu-miR-5133, mmu-miR-5135, mmu-miR-532-5p, mmu-miR-541-5p, mmu-miR-546, mmu-miR-672-5p,
mmu-miR-674-5p, mmu-miR-706, mmu-miR-709, mmu-miR-743a-3p, mmu-miR-743b-3p, mmu-miR-743b-5p, mmu-miR-759, mmu-miR-7a-5p, mmu-miR-7b-5p
